flat face
Homo sapiens, Harmonizome dataset HPO Gene-Disease Associations

Absence of concavity or convexity of the face when viewed in profile. (Human Phenotype Ontology, HP_0012368)

Link: http://compbio.charite.de/hpoweb/showterm?id=HP:0012368
Set type: phenotype
Association: gene-phenotype associations by mapping disease genes to disease phenotypes
Measurement: association by data aggregation

Genes (27):
KMT2A, FLNB, ATP6V0A2, PEX12, GPC6, EBP, FLNA, COL2A1, B3GAT3, MYH3, TWIST1, DNMT3B, FGFR2, TMCO1, HSPG2, CCBE1, SUMF1, PEX1, XYLT1, TMEM70, FAT4, SLC26A2, B3GALT6, PEX7, PAK3,
BPNT2, EHMT1
